# TG(18:1(11Z)/20:1(11Z)/18:3(6Z,9Z,12Z))

Organism: Homo sapiens
Source: Harmonizome dataset HMDB Metabolites of Enzymes
Set type: metabolite
Association: protein-metabolite associations by manual literature curation
Measurement: association by literature curation

Genes (34):
- PNLIP (pancreatic lipase)
- DGAT1 (diacylglycerol O-acyltransferase 1)
- LIPG (lipase G, endothelial type)
- MGLL (monoglyceride lipase)
- APOC3 (apolipoprotein C3)
- CES1 (carboxylesterase 1)
- P4HB (prolyl 4-hydroxylase subunit beta)
- MOGAT1 (monoacylglycerol O-acyltransferase 1)
- APOE (apolipoprotein E)
- MOGAT3 (monoacylglycerol O-acyltransferase 3)
- PNPLA3 (patatin like domain 3, 1-acylglycerol-3-phosphate O-acyltransferase)
- CETP (cholesteryl ester transfer protein)
- APOA5 (apolipoprotein A5)
- MOGAT2 (monoacylglycerol O-acyltransferase 2)
- APOA1 (apolipoprotein A1)
- CPT2 (carnitine palmitoyltransferase 2)
- CPT1B (carnitine palmitoyltransferase 1B)
- LPL (lipoprotein lipase)
- LIPA (lipase A, lysosomal acid type)
- PNPLA4 (patatin like domain 4, phospholipase and triacylglycerol lipase)
- LIPE (lipase E, hormone sensitive type)
- LIPF (lipase F, gastric type)
- CPT1A (carnitine palmitoyltransferase 1A)
- SLC27A1 (solute carrier family 27 member 1)
- PNLIPRP2 (pancreatic lipase related protein 2 (gene/pseudogene))
- PNLIPRP1 (pancreatic lipase related protein 1)
- DGAT2 (diacylglycerol O-acyltransferase 2)
- CD36 (CD36 molecule (CD36 blood group))
- LIPC (lipase C, hepatic type)
- APOA4 (apolipoprotein A4)
- MTTP (microsomal triglyceride transfer protein)
- APOB (apolipoprotein B)
- CEL (carboxyl ester lipase)
- PLB1 (phospholipase B1)

Link: http://www.hmdb.ca/metabolites/HMDB49310
